pyrimidine nucleotide import into mitochondrion
Bos taurus, Gene Ontology annotations

The process in which a pyrimidine nucleotide is transported across the mitochondrial inner membrane, into the mitochondrial matrix.

Identifier: GO:1990519
Synonyms: mitochondrial pyrimidine nucleotide import
Parent terms: is a pyrimidine nucleotide transport; is a pyrimidine-containing compound transmembrane transport; is a nucleotide transmembrane transport
Aspect: biological process
Evidence codes: IBA biological aspect of ancestor; IEA electronic annotation; ISS sequence or structural similarity

Genes annotated directly (2):
- SLC25A33 (solute carrier family 25 member 33): involved in, ISS; IBA
- SLC25A36 (solute carrier family 25 member 36): involved in, IBA; IEA
